microRNA set: 0610010F05Rik
Species: Mus musculus
Database: miEAA, miRTarBase mature

microRNAs (1):
- mmu-miR-24-3p
